Organism: Homo sapiens
Source: Probes & Drugs

Targets (17):
- ALDH1A1 (aldehyde dehydrogenase 1 family member A1): biochemical pActivity 4.5
- CYP3A4 (cytochrome P450 family 3 subfamily A member 4): biochemical pActivity 4.8
- EIF4A1 (eukaryotic translation initiation factor 4A1): cellular pActivity 6.92
- EPAS1 (endothelial PAS domain protein 1): cellular pActivity 7.44
- FKBP14 (FKBP prolyl isomerase 14): biochemical pActivity 4.12
- FKBP1A (FKBP prolyl isomerase 1A): inhibitor; biochemical pActivity 5.47
- FKBP4 (FKBP prolyl isomerase 4): biochemical pActivity 4.62
- HIF1A (hypoxia inducible factor 1 subunit alpha): cellular pActivity 7.44
- HT1: biochemical pActivity 6.51
- LEF: biochemical pActivity 6.75
- LMGT2: biochemical pActivity 6.62
- NR2F2 (nuclear receptor subfamily 2 group F member 2): cellular pActivity 5.88
- REP: biochemical pActivity 7.4
- RORC (RAR related orphan receptor C): biochemical pActivity 7.15
- RPL19A: biochemical pActivity 6.19
- SLC2A1 (solute carrier family 2 member 1): biochemical pActivity 6.64
- TP53 (tumor protein p53): biochemical pActivity 6.6

Compound: CYCLOHEXIMIDE
